Organism: Candida dubliniensis CD36
Source: Gene Ontology annotations
Aspect: biological process
Evidence codes: IEA electronic annotation

Genes annotated directly (1):
- TRY3 (Try3p): acts upstream of or within, IEA

GO term: regulation of phosphate transmembrane transport
Any process that modulates the frequency, rate or extent of phosphate transmembrane transport.
Identifier: GO:2000185
Synonyms: regulation of phosphate membrane transport
Parent terms: is a regulation of phosphate transport; is a regulation of transmembrane transport
Regulates: regulates phosphate ion transmembrane transport
